# absent mouth

Organism: Mus musculus
Source: Mouse Genome Informatics, Mammalian Phenotype annotations of single-gene genotypes

congenital absence of the mouth

Genes whose perturbation gives this phenotype (9):
- b2b370Clo: b2b370Clo/b2b370Clo
- Shh (sonic hedgehog signaling molecule): Shh<Dsh>/Shh<Dsh> PMID:8270769
- b2b2012.2Clo: b2b2012.2Clo/b2b2012.2Clo
- b2b383Clo: b2b383Clo/b2b383Clo
- Foxi3 (forkhead box I3): Foxi3<tm1.2Akg>/Foxi3<tm1.2Akg> PMID:24650709
- Tfap2a (transcription factor AP-2, alpha): Tfap2a<tm1Will>/Tfap2a<tm1Will> PMID:8622766
- b2b2012Clo: b2b2012Clo/b2b2012Clo
- Csnk2a1 (casein kinase 2, alpha 1 polypeptide): Csnk2a1<tm1Dcs>/Csnk2a1<tm1Dcs> PMID:17954558
- b2b370.1Clo: b2b370.1Clo/b2b370.1Clo

Identifier: MP:0000453
Synonyms: absence of mouth; astomia
Parent terms: is a abnormal mouth morphology
